Organism: Homo sapiens
Source: ChEA3 tissue library, innate immunity
Content: genes co-expressed with the factor in samples of this tissue

Co-expressed genes (300):
HERC2 EIF4G3 BACE1 ACACA NSD2 TOP2B ZNF664 TAF1 ARHGAP35 PHF6 TCF12 PIP4K2B RAB6A STAU2 CMTM4 CKAP5 GLG1 HACD3 LGR4 NUCKS1 ANKS1A COPG2 MLEC SCD RPRD1A
KBTBD11 SNAPC3 TTC3 LIX1L CLASP1 PIK3R2 PTPN11 ZC3H6 ZFYVE9 GPAM USP22 NUDT3 SEPTIN2 XPR1 BTRC HLTF TPR KDM3B BBS2 ARHGEF9 ZMYM3 STXBP5L TOMM20 MTCL2 ATP2B4
IFT140 AP2B1 ADGRA3 CLSTN1 XPOT PJA2 AKAP11 RNF20 SPTBN1 LNPK VGLL4 SOCS7 SPAST STK39 UACA HACE1 SORT1 PREPL SACS PCMTD2 ZYG11B ABL1 SLC25A23 PHF3 PPFIA3
UNC119B DDHD2 HERC1 TBC1D24 SERBP1 CANX IPO9 MATR3 FAM199X MEIS1 LMO1 SPIN1 AKAP9 APBA1 PLCG1 TMTC4 PRRC2B CSDE1 B4GAT1 FBXO45 NF1 DENND2B ZKSCAN1 PKP4 MIB1
SCRN3 CLCN3 ZBTB44 DYNC1LI2 TMOD2 ABCA3 ATRX ADAM22 APBA2 FHL1 TEAD1 SMARCC2 NONO DAG1 HCN3 SCAMP1 MSL1 PHF14 HERC2P2 ZNF521 RBFOX2 NSD3 MXI1 CBX1 CBX5
PTPRG IMPACT DLG5 NPTXR ADD1 TM9SF3 SEPTIN11 KCTD3 ZNF74 DYNC1H1 WASF1 PGAP4 FGFR1 WDR27 GSK3B TMEM63C HNRNPU EXD2 PTPRN2 SHC3 KLHL42 DTNA TMCC1 CSNK2A1 GNAS
TSPAN5 NREP AGO1 ZNF512 TSPAN18 CASD1 PCNX4 SLC35E2B SOBP PCDHGC3 AGAP1 SHROOM2 PRXL2A C2CD5 RCN2 ZMYND11 AARS1 RP11-382A20.3 FHOD3 TCAF1 EGLN1 MEGF8 SOX12 LRRC58 CAMK2D
ARL10 ZFP90 SDK1 NR2F2 PCDHGB4 SPTBN2 KLHDC10 PSIP1 MAP4 YLPM1 ARFGEF3 AMIGO1 NEO1 DOCK7 SEPTIN7 CASTOR3P DPYSL2 TMEM106B LARS1 RALGPS1 DYNC2H1 NLGN4X ABAT PCBP2 TASOR
BNIP3L KIAA1549 PRKAB2 C1orf226 OBSL1 STK36 EPN2 RAB3A ANKRD50 SLC30A9 ATP9A ACBD5 HP1BP3 PODXL2 FRMD4A B3GALNT1 CPE NFASC KLHDC2 HTATSF1 ANK2 KIF26B FBXW8 KIF3C NAP1L1
ZC3H14 DRP2 TP53BP1 RAB6B ENO1 ATAD1 ZMYM4 KDM3A MPRIP FOXP2 NAPB SPIN4 GPSM2 SPTAN1 CACNA2D1 TNKS PGK1 BPNT2 MORN4 GPRASP2 KLC1 ABI2 NCKAP1 EIF4B SV2A
ZNF638 RGMB BCL9 PPP2R2B DLG3 ADCY6 SMARCA2 GPM6A YWHAZ C2orf72 BLCAP SEC63 TRIM2 ARVCF ADCY1 STOX2 DZIP1 AFF2 GRIA1 ZNF292 ZNF606 PTPN13 NFIX SEPTIN8 PPFIA4
TUB PCGF2 TMEM35A KIRREL1 TTBK2 TBL1XR1 ZNF532 ROBO1 CCDC14 DLG2 AMOTL1 EHBP1 CAPRIN1 QKI ADAM23 CXADR HSDL1 NOVA1 FAM168A DCLK2 HMGN1 ADGRL2 CD24 SMC3 MTX3

Transcription factor: ZHX3 (zinc fingers and homeoboxes 3)
